regulation of blood volume by renin-angiotensin (GO:0002016)
Homo sapiens, miEAA, GO Annotations indirect mature

microRNAs (1):
hsa-miR-26b-5p
